Disease: mucopolysaccharidosis type 3A
Species: Homo sapiens
Database: GenCC gene-disease validity submissions
Identifier: MONDO:0009655

Genes (1):
- SGSH (N-sulfoglucosamine sulfohydrolase): definitive (autosomal dominant, Ambry Genetics); definitive (autosomal recessive, ClinGen) PMID:7493035 PMID:9158154; strong (autosomal recessive, Genomics England PanelApp); strong (autosomal recessive, Labcorp Genetics (formerly Invitae)) PMID:9158154 PMID:9285796; 5 more
